NAP1L4
Homo sapiens, miEAA, NPInter precursor

microRNAs (3):
hsa-mir-150, hsa-mir-32, hsa-mir-421
